Organism: Homo sapiens
Source: Enrichr library Rare Diseases AutoRIF Gene Lists
Set type: genes associated with a disease
Resource: https://amp.pharm.mssm.edu/geneshot/

Genes (26):
AIDA, ALK, ATRX, BAX, BRAF, CAD, CASP3, CASP9, CD1A, CD34, COIL, DONSON, EGFR, EML4, FGG, GFAP, IDH1, KIAA1549, KRAS, MARCO, MIB1, MIP, MKI67, MYCN, PTER,
TP53

Set: Desmoplastic infantile ganglioglioma
